# peptidyl-lysine deglycation (GO:0036528)

Organism: Homo sapiens
Source: miEAA, GO Annotations indirect mature

microRNAs (12):
hsa-miR-135b-3p, hsa-miR-203a-3p, hsa-miR-222-3p, hsa-miR-26b-5p, hsa-miR-3674, hsa-miR-3929, hsa-miR-4438, hsa-miR-4478, hsa-miR-5680, hsa-miR-6806-5p, hsa-miR-92a-3p, hsa-miR-92b-3p
